HIR complex
Bos taurus, Gene Ontology annotations

A protein complex proposed to be involved in replication-independent nucleosome assembly, by promoting histone deposition onto DNA. For example, in Saccharomyces, the complex contains Hir1p, Hir2p, Hir3p, and Hpc2p.

Identifier: GO:0000417
Synonyms: HIRA complex
Parent terms: is a protein-containing complex
Aspect: cellular component
Evidence codes: IEA electronic annotation

Genes annotated directly (2):
- CABIN1 (calcineurin binding protein 1): part of, IEA
- UBN1 (ubinuclein 1): part of, IEA
